Kinase: MAP3K5 (mitogen-activated protein kinase kinase kinase 5)
Species: Homo sapiens
Database: PTMsigDB
Category: kinase substrate sites from in vitro kinase-to-phosphosite screens

Substrates and sites (3):
- MAP3K5 (mitogen-activated protein kinase kinase kinase 5): S955; S958; T690
- MARK4 (microtubule affinity regulating kinase 4): S423
- PAX8 (paired box 8): T279
